Set: Posterior subcapsular cataract
Species: Homo sapiens
Database: Enrichr library DisGeNET
Set type: genes associated with a disease
Resource: https://www.disgenet.org

Genes (22):
- ACVR1 (activin A receptor type 1)
- ADAM9 (ADAM metallopeptidase domain 9)
- CHMP4B (charged multivesicular body protein 4B)
- CRYAB (crystallin alpha B)
- CRYBA1 (crystallin beta A1)
- EPHA2 (EPH receptor A2)
- GJA3 (gap junction protein alpha 3)
- GJA8 (gap junction protein alpha 8)
- HSF4 (heat shock transcription factor 4)
- IMPG2 (interphotoreceptor matrix proteoglycan 2)
- MIP (major intrinsic protein of lens fiber)
- NFE2L2 (NFE2 like bZIP transcription factor 2)
- OAT (ornithine aminotransferase)
- PITX3 (paired like homeodomain 3)
- PRDX6 (peroxiredoxin 6)
- RBP3 (retinol binding protein 3)
- REEP6 (receptor accessory protein 6)
- SPRTN (SprT-like N-terminal domain)
- STATH (statherin)
- TP53 (tumor protein p53)
- WRN (WRN RecQ like helicase)
- ZNF408 (zinc finger protein 408)
